XD1
Homo sapiens, Probes & Drugs

Targets (6):
- KDM4E (lysine demethylase 4E): biochemical pActivity 4.95
- TUBB1 (tubulin beta 1 class VI): biochemical pActivity 5.54
- LEF: biochemical pActivity 4.9
- KMT2A (lysine methyltransferase 2A): biochemical pActivity 4.4
- BRD4 (bromodomain containing 4): inhibitor; biochemical pActivity 4.34
- MEN1 (menin 1): biochemical pActivity 4.4
